Organism: Homo sapiens
Source: GenCC gene-disease validity submissions

Genes (2):
- PLVAP (plasmalemma vesicle associated protein): supportive (autosomal recessive, Orphanet) PMID:29661969
- DGAT1 (diacylglycerol O-acyltransferase 1): moderate (autosomal recessive, Ambry Genetics); strong (autosomal recessive, Labcorp Genetics (formerly Invitae)) PMID:10802663 PMID:23114594; supportive (autosomal recessive, Orphanet) PMID:23114594; definitive (autosomal recessive, G2P) PMID:23114594 PMID:26883093; 1 more

Disease: congenital diarrhea 7 with exudative enteropathy
Identifier: MONDO:0014375
